# cohesin unloader activity

Organism: Schizosaccharomyces pombe
Source: Gene Ontology annotations
Aspect: molecular function
Evidence codes: EXP inferred from experiment; IBA biological aspect of ancestor; IMP mutant phenotype

Facilitating a conformational change to unload a cohesin complex from sister chromatids.

Genes annotated directly (2):
- pds5 (sister chromatid cohesion factor Pds5): enables, IBA
- wpl1 (WAPL family protein): enables, IMP PMID:18079700; IMP (happens during mitotic G2 phase; part of mitotic sister chromatid cohesion) PMID:21300781; IMP (has input cohesin complex; part of mitotic sister chromatid cohesion) PMID:26687354; EXP (has input cohesin complex) PMID:31072933

Identifier: GO:0140670
Synonyms: cohesin unloading activity
Parent terms: is a catalytic activity, acting on DNA
